ZNF407 human tf ARCHS4 coexpression
Homo sapiens, Enrichr library ARCHS4 TFs Coexp

Set type: genes whose expression correlates most with the named gene across public RNA-seq samples
Resource: http://amp.pharm.mssm.edu/archs4

Genes (299):
RP11-124L9.2 NUFIP2 ZFPM2 RP11-274B21.1 DNM1P47 TAS2R30 NIBAN1 SNX13 ATP11B SPATA20P1 SPTBN1 EPG5 SMG1P2 HAPSTR1 NR2C2 RP4-809F4.1 DOCK8 ZRANB1 USP15 TAF1 CEP192 RALGAPA1 TRAPPC10 DOCK5 BLOC1S6
USF3 WDR7 AGTPBP1 LNPEP PRDM2 AAK1 TAOK1 SF3B1 CPLANE1 PARP14 DOCK11 RNF213 MACF1 DMXL1 PTPRJ BRWD1 TASOR ATP9B SYNE2 RLIM MAN2A1 VPS13A MAP3K5 NECAP1P2 ATP8A1
KRT8P46 GOLGA5P1 KIAA1328 FAM241A SETD2 ACAP2 KANSL1 ELK4 RP11-188C12.2 SHOC1 RP11-22B10.3 UBR3 RBBP8P1 MBNL1 TLR1 KMT2C XRN1 NCOA2 DST DOCK2 SMG1P3 ALMS1 SLC12A6 MORC3 DMXL2
WDR26 PARP8 TUT7 PRR14L RPAP2 MYCBP2 LRBA HELZ BIRC6 PCF11 DDX6 RNF169 TIGD1 PCMTD1 PCNX1 VPS13C PHF3 BACH1 ZBTB37 WDFY3 TCP11L2 STK4 DDHD1 MARF1 AC096921.2
USP25 TET3 AP000769.1 MED13L TET2 MAP3K1 RBM33 RP11-420A21.1 ATG2B FGL2 WNK1 CTD-2339M3.1 PICALM ZFC3H1 CHD2 TRRAP ATM FRYL ATXN7 TRANK1 APAF1 CFLAR PPIP5K2 IGF2R DOCK10
RESF1 FAM13B SMCHD1 BOD1L1 RBL2 SOCS4 NOTCH2NLA SMARCA2 ARFGEF1 IRAK3 USP34 ZZEF1 CHD8 ZNF451 HECTD4 SPOPL RBM15 CYB5R4 RALGAPB MTRNR2L1 KIAA0825 AKAP13 SCAF8 GVINP1 GPCPD1
VPS8 CRYBG3 TPR DDX60L UHMK1 DENND4A SPG11 DICER1 GRIK2 CCSER1 CACYBPP1 BRAF UBR4 RICTOR EIF2S2P5 NIPBL PTPRC DIP2B UBR5 CHD1 MDM4 PHF20L1 AHNAK SZT2 HIVEP2
EP300 RELL1 KDM4C TBCEL PCNT AKAP9 AGO4 RANBP2 MYO9A DNAJC13 UTRN KMT2A MBNL3 ITGA4 RALGAPA2 SETX ASH1L KMT2D AHCTF1 LRRC37A4P SMG1P1 CTB-133G6.1 IQGAP1 HERC2 HIVEP1
TCF20 NCOR1 HTT VCPIP1 HUWE1 ANKRD44 CDK13 OGA ITPR2 LRRK2 SP3 CEP350 SNRK ROCK1 OR2AK2 CR1 N4BP2 RP11-397P13.6 NRSN1 HECTD1 DDX17 DDX3X VPS13D DENND4C TAS2R18P
NSD1 APOL6 SYNE1 RREB1 TRIP12 ASXL2 GPR137C CENPUP2 PLCG2 DPYD ARHGAP26 FSIP2 SSH2 AFF1 CTD-2207O23.3 MARCKSL1P1 SLK ZBED6 FRY ATAD2B INSYN2B ZFYVE26 SIPA1L1 ITSN2 SOS2
JAK2 USP24 KDM5A WAPL NFAT5 MCTP2 PIKFYVE ERBIN BLTP1 PIK3CA CDK12 NOTCH2 MTMR3 NCKAP1L JMJD1C MAP3K2 RELCH MON2 CREBBP DOP1A MARCHF8 B4GALNT2 DYRK1A OGT WASHC4
ARAP2 NCOA1 RAB11FIP1P1 SMG1P5 CYLD SMG1 LYST SCAF11 TMEM14EP TLR4 TMEM154 KDM7A SFT2D2 SORL1 OSBPL8 MGA STRN TENT5C EPB41 MED13 KAT6A VPS13B SYNE3 LRRC37A15P
